cellular response to platelet-derived growth factor stimulus
Homo sapiens, Harmonizome dataset GO Biological Process Annotations

Any process that results in a change in state or activity of a cell (in terms of movement, secretion, enzyme production, gene expression, etc.) as a result of a platelet-derived growth factor stimulus. (Gene Ontology, GO_0036120)

Link: http://amigo.geneontology.org/amigo/term/GO:0036120
Set type: biological process
Association: gene-biological process associations from curated gene annotations
Measurement: association by literature curation

Genes (9):
CCL2, FYN, HAS1, HAS2, HYAL1, IQGAP1, PDGFRB, SRC, YES1
